peptidase activity
Dictyostelium discoideum, Gene Ontology annotations

Catalysis of the hydrolysis of a peptide bond. A peptide bond is a covalent bond formed when the carbon atom from the carboxyl group of one amino acid shares electrons with the nitrogen atom from the amino group of a second amino acid.

Identifier: GO:0008233
Synonyms: hydrolase, acting on peptide bonds; peptide hydrolase activity; protease activity
Parent terms: is a hydrolase activity; is a catalytic activity, acting on a protein
Child terms with annotated genes: endopeptidase activity (133); ATP-dependent peptidase activity (6); cysteine-type peptidase activity (70); serine-type peptidase activity (49); metallopeptidase activity (52); exopeptidase activity (43); omega peptidase activity (6); ubiquitin-like protein peptidase activity (41); aspartic-type peptidase activity (28); threonine-type peptidase activity (6)
Aspect: molecular function
Evidence codes: IBA biological aspect of ancestor; IDA direct assay; IEA electronic annotation; ISS sequence or structural similarity

Genes annotated directly (4):
- aprA (PhoPQ-activated pathogenicity-related protein): enables, IDA PMID:28028841
- DDB_G0279291 (hypothetical protein): enables, IBA; IEA
- DDB_G0292866 (oligopeptidase B): enables, IBA; IEA
- sec11 (microsomal signal peptidase subunit): enables, IEA; ISS; IBA

Genes annotated directly: enables, IBA (9):
DDB_G0267498 DDB_G0268270 DDB_G0280125 DDB_G0282305 DDB_G0286533 DDB_G0294597 lap pepD sigB

Genes annotated directly: enables, IEA (19):
eIF3s5, DDB_G0278333, zmpste24, dpoA, prpf8, mybH, DDB_G0292886, pigK, DDB_G0270268, DDB_G0288593, CSN5, DG1039, PFP1, psmD14, CSN6, eIF3s3, DDB_G0282041, psmD7, DDB_G0287013

Further genes annotated to more specific terms (195):
psmD1, rcaA, atg4-1, DDB_G0277251, DDB_G0288219, DDB_G0287455, fam63B, DDB_G0282169, DDB_G0289231, pcp, ddi1, gghA, cprG, DDB_G0289335, DDB_G0284381, DDB_G0286503, xpnpep1, dpp3-2, DDB_G0295781, DDB_G0269018, DDB_G0279049, DDB_G0270252, DDB_G0293014, DDB_G0275419, mbtps1,
DDB_G0282953, DDB_G0267306, DDB_G0285823, DDB_G0287851, jcdE, DDB_G0281359, DDB_G0288563, DDB_G0279375, gghB, dnpep, DDB_G0269646, DDB_G0273539, DDB_G0282463, DDB_G0267492, DDB_G0284937, apeh, DDB_G0275693, DDB_G0283269, ctsZ, DDB_G0290139, DDB_G0280521, DDB_G0267356, DDB_G0274827, tagB, DDB_G0267366,
DDB_G0277307, DDB_G0269350, metap1, ctsD, DDB_G0281415, cprD, tagC, DDB_G0295849, DDB_G0270954, DDB_G0267362, DDB_G0294164, ubpA, DDB_G0279217, usp39, adamts, DDB_G0281535, DDB_G0271574, DDB_G0277063, DDB_G0289557, DDB_G0269282, usp14, fam63A, DDB_G0268872, cprF, atg4-2,
DDB_G0290409, DDB_G0292836, DDB_G0288363, DDB_G0292362, psenA, DDB_G0274385, mppA, psmB5, DDB_G0288221, DDB_G0281079, DDB_G0278063, taf2, DDB_G0292822, DDB_G0272298, cprC, psaB, DDB_G0293508, tagA, DDB_G0276009, DDB_G0279357, mppB, DDB_G0292826, DDB_G0286165, DDB_G0274511, DDB_G0292290,
DDB_G0292570, cprB, DDB_G0267906, DDB_G0288689, DDB_G0270722, DDB_G0267742, DDB_G0277581, psmB7, pitrm1, DDB_G0274663, DDB_G0274961, usp12, DDB_G0268856, DDB_G0292462, map1d, DDB_G0285907, DDB_G0276873, DDB_G0288631, DDB_G0283753, tpp1, psaA, DDB_G0293976, DDB_G0286055, DDB_G0288963, dpp3-1,
pscA, DDB_G0273419, DDB_G0275415, yod1, DDB_G0278401, DDB_G0278299, psmB6, DDB_G0288859, DDB_G0283033, DDB_G0279931, xpnpep3, DDB_G0277689, DDB_G0274795, cplA, DDB_G0270738, usp40, DDB_G0276111, DDB_G0270416, DDB_G0295743, senp8, DDB_G0292476, tagD, DDB_G0292824, DDB_G0294236, metap2,
DDB_G0271798, DDB_G0271456, uch2, DDB_G0293164, DDB_G0291952, DDB_G0280187, DDB_G0287357, cprA, DDB_G0291912, lkhA, DDB_G0292430, DDB_G0279453, DDB_G0280767, DDB_G0281077, DDB_G0294228, DDB_G0294635, DDB_G0291191, DDB_G0290325, ctsB, DDB_G0283049, mbtps2, DDB_G0284249, DDB_G0283989, psenB, DDB_G0293388,
DDB_G0272742, DDB_G0292828, V4-7, DDB_G0282095, DDB_G0292046, DDB_G0284757, DDB_G0282991, DDB_G0271348, cprE, DDB_G0280105, gmsA, DDB_G0289749, DDB_G0275611, DDB_G0290333, usp7, DDB_G0281081, ubpB, DDB_G0277283, uch1, DDB_G0274207
